# Mitochondrial Protein Transport

Organism: Homo sapiens
Source: Enrichr library Elsevier Pathway Collection
Set type: genes taking part in a curated pathway
Resource: http://www.transgene.ru/disease-pathways/

Genes (20):
- HSPBP1 (HSPA (Hsp70) binding protein 1)
- TOMM70 (translocase of outer mitochondrial membrane 70)
- PMPCA (peptidase, mitochondrial processing subunit alpha)
- DNAJC19 (DnaJ heat shock protein family (Hsp40) member C19)
- PMPCB (peptidase, mitochondrial processing subunit beta)
- TIMM17A (translocase of inner mitochondrial membrane 17A)
- GRPEL1 (GrpE like 1, mitochondrial)
- TOMM6 (translocase of outer mitochondrial membrane 6)
- TIMM23 (translocase of inner mitochondrial membrane 23)
- TOMM20 (translocase of outer mitochondrial membrane 20)
- BAG1 (BAG cochaperone 1)
- TOMM7 (translocase of outer mitochondrial membrane 7)
- HSPA9 (heat shock protein family A (Hsp70) member 9)
- TOMM22 (translocase of outer mitochondrial membrane 22)
- HSPA1A (heat shock protein family A (Hsp70) member 1A)
- TOMM5 (translocase of outer mitochondrial membrane 5)
- TIMM50 (translocase of inner mitochondrial membrane 50)
- TOMM40 (translocase of outer mitochondrial membrane 40)
- TIMM44 (translocase of inner mitochondrial membrane 44)
- PAM16 (presequence translocase associated motor 16)
